# Alazami syndrome ORPHA:319671

Organism: Homo sapiens
Source: Enrichr library Orphanet Augmented 2021
Set type: genes associated with a disease
Resource: http://www.orphadata.org/

Genes (101):
AIMP1, BCLAF1, BRD7, C11orf58, CCAR1, CCDC59, CEBPZ, CETN3, CWC15, CWC22, CWC27, CWF19L2, DARS1, DDX46, DEK, DHX29, DNAJC2, EIF3E, ENY2, ESF1, EXOSC9, FAM133B, FKBP3, FXR1, GPBP1,
GTF2F2, HMGN3, HNRNPDL, IFT74, IWS1, LARP7, LSM3, LTV1, MED4, METAP2, METTL14, METTL5, MPHOSPH10, MRPL1, MRPL47, MRPS18C, MRPS31, MTF2, MTIF2, MTREX, NEMF, NFYB, NIFK, NOP58, NSA2,
NUP54, PMPCB, PNN, PNRC2, PPIG, PPIL4, PRP4K, PRPF38B, PRPF40A, PSMA3, PSMA4, PSMC6, RBIS, RBM17, RBM25, RBM34, RIOK2, RPAP3, RSL24D1, RSRC2, RTRAF, RWDD1, SARNP, SDAD1, SLTM,
SMARCA5, SMARCE1, SMC3, SMC6, SNRPB2, SNW1, SREK1IP1, SRP72, SRSF11, SSB, SYF2, TBCA, THOC2, TMA16, TRMT10C, U2SURP, UPF2, UPF3B, UQCRB, USO1, USP16, WBP4, ZC3H15, ZCCHC10, ZCRB1,
ZRANB2
